adenylylsulfate-ammonia adenylyltransferase activity
Arabidopsis thaliana, Gene Ontology annotations

Catalysis of the reaction: 5'-adenylyl sulfate + NH4 = adenosine 5'-phosphoramidate + 2 H+ + sulfate.

Identifier: GO:0047352
Synonyms: adenylylsulphate-ammonia adenylyltransferase activity
Parent terms: is a adenylyltransferase activity
Aspect: molecular function
Evidence codes: IDA direct assay; IEA electronic annotation

Genes annotated directly (1):
- FHIT (FRAGILE HISTIDINE TRIAD): enables, IDA PMID:26181368; IEA
